Organism: Homo sapiens
Source: miEAA, NPInter mature

microRNAs (33):
- hsa-miR-548c-3p
- hsa-miR-374a-3p
- hsa-miR-524-3p
- hsa-miR-577
- hsa-miR-3162-5p
- hsa-miR-1321
- hsa-miR-520d-3p
- hsa-miR-518a-3p
- hsa-miR-582-3p
- hsa-miR-1283
- hsa-miR-548b-3p
- hsa-miR-548d-3p
- hsa-miR-633
- hsa-miR-135a-3p
- hsa-miR-374b-3p
- hsa-miR-569
- hsa-miR-302f
- hsa-miR-548h-5p
- hsa-miR-449c-3p
- hsa-miR-154-3p
- hsa-miR-527
- hsa-miR-137-3p
- hsa-miR-622
- hsa-miR-32-3p
- hsa-miR-1267
- hsa-miR-2053
- hsa-miR-603
- hsa-miR-548j-5p
- hsa-miR-340-3p
- hsa-miR-556-3p
- hsa-miR-653-5p
- hsa-miR-654-3p
- hsa-miR-3146

microRNA set: APPL2
